Organism: Homo sapiens
Source: miEAA, NPInter mature

microRNAs (1):
hsa-miR-106a-3p

microRNA set: AC018737.1
